Compound: GW494601A
Species: Homo sapiens
Database: Probes & Drugs

Targets (33):
- ABL1 (ABL proto-oncogene 1, non-receptor tyrosine kinase): inhibitor; biochemical pActivity 6.9
- ABL2 (ABL proto-oncogene 2, non-receptor tyrosine kinase): inhibitor; biochemical pActivity 7.49
- ACVR1 (activin A receptor type 1): inhibitor; biochemical pActivity 7.16
- ACVR1B (activin A receptor type 1B): inhibitor; biochemical pActivity 7.13
- ACVR2B (activin A receptor type 2B): inhibitor; biochemical pActivity 8.67
- BCR (BCR activator of RhoGEF and GTPase): inhibitor; biochemical pActivity 7.98
- BMPR1A (bone morphogenetic protein receptor type 1A): inhibitor; biochemical pActivity 6.5
- BMPR1B (bone morphogenetic protein receptor type 1B): inhibitor; biochemical pActivity 6.68
- EPHA1 (EPH receptor A1): inhibitor; biochemical pActivity 7.85
- EPHA2 (EPH receptor A2): inhibitor; biochemical pActivity 6.22
- EPHA4 (EPH receptor A4): inhibitor; biochemical pActivity 6.78
- EPHA5 (EPH receptor A5): inhibitor; biochemical pActivity 6.95
- EPHB1 (EPH receptor B1): inhibitor; biochemical pActivity 6.32
- EPHB2 (EPH receptor B2): inhibitor; biochemical pActivity 6.41
- EPHB4 (EPH receptor B4): inhibitor; biochemical pActivity 6.96
- FLT4 (fms related receptor tyrosine kinase 4): inhibitor; biochemical pActivity 6.11
- FRK (fyn related Src family tyrosine kinase): inhibitor; biochemical pActivity 6.07
- FYN (FYN proto-oncogene, Src family tyrosine kinase): inhibitor; biochemical pActivity 5.94
- GAK (cyclin G associated kinase): inhibitor; biochemical pActivity 7.85
- HCK (HCK proto-oncogene, Src family tyrosine kinase): inhibitor; biochemical pActivity 5.93
- MAP3K20 (mitogen-activated protein kinase kinase kinase 20): inhibitor; biochemical pActivity 5.8
- NLK (nemo like kinase): inhibitor; biochemical pActivity 5.74
- PDGFRB (platelet derived growth factor receptor beta): inhibitor; biochemical pActivity 5.71
- PKMYT1 (protein kinase, membrane associated tyrosine/threonine 1): biochemical pActivity 6.59; cellular pActivity 6.66
- PTK6 (protein tyrosine kinase 6): inhibitor; biochemical pActivity 5.82
- RET (ret proto-oncogene): inhibitor; biochemical pActivity 7.72
- RIPK2 (receptor interacting serine/threonine kinase 2): inhibitor; biochemical pActivity 8.03
- RIPK3 (receptor interacting serine/threonine kinase 3): inhibitor; biochemical pActivity 7.67
- SIK2 (salt inducible kinase 2): inhibitor; biochemical pActivity 5.99
- SIK3 (SIK family kinase 3): inhibitor; biochemical pActivity 5.94
- TGFBR1 (transforming growth factor beta receptor 1): inhibitor; biochemical pActivity 6.12
- TGFBR2 (transforming growth factor beta receptor 2): inhibitor; biochemical pActivity 8.3
- TNIK (TRAF2 and NCK interacting kinase): inhibitor; biochemical pActivity 5.89
